Increased CSF homovanillic acid concentration
Homo sapiens, Human Phenotype Ontology gene annotations

Elevated concentration of homovanillic acid (HVA) in the cerebrospinal fluid. HVA is a metabolite of dopamine.

Identifier: HP:0034201
Parent terms: is a Abnormal CSF homovanillic acid concentration

Genes with this phenotype in their diseases (1):
- SLC6A3 (solute carrier family 6 member 3): classic dopamine transporter deficiency syndrome (OMIM:613135, 3/3)
